# Nr4a3 (nuclear receptor subfamily 4, group A, member 3)

Organism: Mus musculus
Source: TFLink, small- and large-scale evidence

Targets (2):
Kcnb1, Ucp1
